Organism: Homo sapiens
Source: Enrichr library GeDiPNet 2023
Set type: genes associated with a disease
Resource: http://gedipnet.bicnirrh.res.in/

Genes (39):
- AFG2A (AAA ATPase AFG2A)
- ATP7A (ATPase copper transporting alpha)
- CLASP1 (cytoplasmic linker associated protein 1)
- DNAJC6 (DnaJ heat shock protein family (Hsp40) member C6)
- HMOX1 (heme oxygenase 1)
- HTRA2 (HtrA serine peptidase 2)
- IRF2BPL (interferon regulatory factor 2 binding protein like)
- LRRK2 (leucine rich repeat kinase 2)
- MT-CO1 (mitochondrially encoded cytochrome c oxidase I)
- MT-CO2 (mitochondrially encoded cytochrome c oxidase II)
- MT-CO3 (mitochondrially encoded cytochrome c oxidase III)
- MT-ND1 (mitochondrially encoded NADH dehydrogenase 1)
- MT-ND4 (mitochondrially encoded NADH dehydrogenase 4)
- MT-ND5 (mitochondrially encoded NADH dehydrogenase 5)
- MT-ND6 (mitochondrially encoded NADH dehydrogenase 6)
- MT-TF (mitochondrially encoded tRNA phenylalanine)
- MT-TH (mitochondrially encoded tRNA histidine)
- MT-TL1 (mitochondrially encoded tRNA leucine 1 (UUA/G))
- MT-TQ (mitochondrially encoded tRNA glutamine)
- MT-TS1 (mitochondrially encoded tRNA serine 1 (UCN))
- MT-TS2 (mitochondrially encoded tRNA serine 2 (AGU/C))
- MT-TW (mitochondrially encoded tRNA tryptophan)
- PARK7 (Parkinsonism associated deglycase)
- PINK1 (PTEN induced kinase 1)
- PODXL (podocalyxin like)
- POLG (DNA polymerase gamma, catalytic subunit)
- POLG2 (DNA polymerase gamma 2, accessory subunit)
- PRKN (parkin RBR E3 ubiquitin protein ligase)
- RNU4ATAC (RNA, U4atac small nuclear)
- RRM2B (ribonucleotide reductase regulatory TP53 inducible subunit M2B)
- SELENON (selenoprotein N)
- SLC25A4 (solute carrier family 25 member 4)
- SNCA (synuclein alpha)
- SON (SON DNA and RNA binding protein)
- TMEM70 (transmembrane protein 70)
- TWNK (twinkle mtDNA helicase)
- TYMP (thymidine phosphorylase)
- UCHL1 (ubiquitin C-terminal hydrolase L1)
- VPS13C (vacuolar protein sorting 13 homolog C)

Gene set: Gastroparesis
